Organism: Sus scrofa
Source: Gene Ontology annotations
Aspect: molecular function
Evidence codes: IBA biological aspect of ancestor; IEA electronic annotation

Genes annotated directly (1):
- PGM2 (phosphoglucomutase 2): enables, IBA; IEA

GO term: phosphopentomutase activity
Catalysis of the reaction: D-ribose 1-phosphate = D-ribose 5-phosphate. Also converts 2-deoxy-alpha-D-ribose 1-phosphate into 2-deoxy-D-ribose 5-phosphate.
Identifier: GO:0008973
Parent terms: is a intramolecular phosphotransferase activity
